Gene set: PMC2808058__F3
Species: Homo sapiens
Database: Harmonizome dataset PFOCR Pathway Figure Associations 2023
Description: The effects of SOX4 and HOXC6 on Notch pathway activation and metastasis (Pathway Figure Optical Character Recognition, )
Study: PMC2808058
Link: https://pfocr.wikipathways.org/figures/PMC2808058__F3.html
Set type: pathway

Genes (11):
- DKK3 (dickkopf Wnt signaling pathway inhibitor 3)
- ADAM10 (ADAM metallopeptidase domain 10)
- PSEN1 (presenilin 1)
- BMP7 (bone morphogenetic protein 7)
- NOTCH1 (notch receptor 1)
- SOX4 (SRY-box transcription factor 4)
- WIF1 (Wnt inhibitory factor 1)
- SFRP2 (secreted frizzled related protein 2)
- TNC (tenascin C)
- DLL1 (delta like canonical Notch ligand 1)
- SFRP1 (secreted frizzled related protein 1)
